Organism: Homo sapiens
Source: DSigDB
Evidence: PubChem bioassay activity

Targets (1):
- ALDH1A1 (aldehyde dehydrogenase 1 family member A1): Potency 2.8184 uM

Compound: 1-Methyl-1H-indole-3-carbaldehyde
